Organism: Homo sapiens
Source: Harmonizome dataset Biocarta Pathways
Set type: pathway
Association: protein-pathway associations from curated pathways
Measurement: association by literature curation

Genes (14):
CDK5, CDK5R1, EGR1, GRB2, HRAS, MAP2K1, MAP2K2, MAPK1, MAPK3, NGF, NGFR, RAF1, SHC1, SOS1

Set: phosphorylation of mek1 by cdk5/p35 down regulates the map kinase pathway
Link: http://cgap.nci.nih.gov/Pathways/BioCarta/h_cdk5Pathway
